# TG(18:1(9Z)/18:4(6Z,9Z,12Z,15Z)/22:5(7Z,10Z,13Z,16Z,19Z))

Organism: Homo sapiens
Source: Harmonizome dataset HMDB Metabolites of Enzymes
Set type: metabolite
Association: protein-metabolite associations by manual literature curation
Measurement: association by literature curation

Genes (34):
- APOA1 (apolipoprotein A1)
- APOA4 (apolipoprotein A4)
- APOA5 (apolipoprotein A5)
- APOB (apolipoprotein B)
- APOC3 (apolipoprotein C3)
- APOE (apolipoprotein E)
- CD36 (CD36 molecule (CD36 blood group))
- CEL (carboxyl ester lipase)
- CES1 (carboxylesterase 1)
- CETP (cholesteryl ester transfer protein)
- CPT1A (carnitine palmitoyltransferase 1A)
- CPT1B (carnitine palmitoyltransferase 1B)
- CPT2 (carnitine palmitoyltransferase 2)
- DGAT1 (diacylglycerol O-acyltransferase 1)
- DGAT2 (diacylglycerol O-acyltransferase 2)
- LIPA (lipase A, lysosomal acid type)
- LIPC (lipase C, hepatic type)
- LIPE (lipase E, hormone sensitive type)
- LIPF (lipase F, gastric type)
- LIPG (lipase G, endothelial type)
- LPL (lipoprotein lipase)
- MGLL (monoglyceride lipase)
- MOGAT1 (monoacylglycerol O-acyltransferase 1)
- MOGAT2 (monoacylglycerol O-acyltransferase 2)
- MOGAT3 (monoacylglycerol O-acyltransferase 3)
- MTTP (microsomal triglyceride transfer protein)
- P4HB (prolyl 4-hydroxylase subunit beta)
- PLB1 (phospholipase B1)
- PNLIP (pancreatic lipase)
- PNLIPRP1 (pancreatic lipase related protein 1)
- PNLIPRP2 (pancreatic lipase related protein 2 (gene/pseudogene))
- PNPLA3 (patatin like domain 3, 1-acylglycerol-3-phosphate O-acyltransferase)
- PNPLA4 (patatin like domain 4, phospholipase and triacylglycerol lipase)
- SLC27A1 (solute carrier family 27 member 1)

Link: http://www.hmdb.ca/metabolites/HMDB50198
